GO0050896 response to stimulus
Rattus norvegicus, miEAA, miRWalk GO mature

microRNAs (5):
- rno-let-7a-5p
- rno-let-7d-5p
- rno-let-7e
- rno-let-7e-5p
- rno-miR-494-3p
